Organism: Homo sapiens
Source: ChEA3 tissue library, circulatory
Content: genes co-expressed with the factor in samples of this tissue

Co-expressed genes (300):
EPOP, TUSC2, ZNHIT2, TMEM51, BORCS6, OSBPL7, SPHK2, RNASEH2C, ROM1, ZNF524, C1orf35, NAA38, CASTOR1, PTRH1, NME3, DEDD2, C17orf67, CALML4, TPRA1, SIGIRR, TOP3B, COMMD5, EFNA4, NPRL2, RAB40C,
CARD19, MCRIP1, CHMP6, MPND, SPACDR, ZNF775, BBC3, AK1, DNAJC4, JMJD7, ZBTB45, BAD, RHPN1, FAM89B, CERS1, UBTD1, HSD11B1L, HPCAL1, PTRHD1, AC002398.9, GPX1, ZNF815P, HYAL3, ESS2, SCRN2,
PPP1R35, SAMD10, FBXL9P, FAM171A2, SYCE1L, ABI3, ANKRD54, INO80B, CTXN1, INCA1, ZNF428, ZNF581, PPOX, CTA-963H5.5, TMEM161A, NANOS3, LIN37, SCO2, SLC33A2, FDXR, LRRC24, SLC4A11, CCDC61, FAAP100, XKR8,
ATG4B, TRMT2A, TRPV4, FHOD1, TRABD, OXLD1, HTRA2, MGAT5B, CLMB, CCDC106, TEN1, GPAA1P1, NUS1P1, TMEM102, LRRC20, ORAI1, CLEC4GP1, PHETA1, GPS1, SPINDOC, WDR24, CUEDC2, FBXW9, AC018755.16, CBARP,
GALK1, DXO, SLC9A5, HBQ1, FAM3D, HOXB6, PGLS, GADD45GIP1, TNFSF12, IKBKG, MYPOP, SGSM3, HSPA12B, PHOSPHO1, CCDC120, SHARPIN, PPP1R37, GNB3, RGS19, CMTM1, SPATA24, ALKBH7, SLC16A13, RNF208, USP20,
SSBP4, NADK, HDDC3, TRIM46, TIMM13, ZNF513, SAXO4, TCF15, FZR1, TMEM205, PGAP6, TCEA2, ZNF784, CCDC85B, TMEM240, PRADC1, FAM167B, RGS11, ABCG4, ZDHHC8, RNF5, OVCA2, TSPEAR, HES7, NDUFS8,
ANTKMT, ZNF574, GAMT, DUSP8P5, ATP6V0A4, NYAP1, ADCK5, TOLLIP, TMEM11, ARMC7, MIR1199, ZFYVE19, NDUFAF8, HOXB8, ZNRD2, ZGPAT, VPS9D1, TSPO, GIPC1, PWWP2B, METTL26, CDC37, ARL16, VPS37D, TRAPPC6A,
HSF1, IGSF23, OPRL1, BCAT2, CCDC159, PRR29, RP11-178C3.8, LRFN3, NMRAL1, WHR1, SLC26A11, GAS2L1, B3GNT8, DDRGK1, OCEL1, MRPL34, RP11-599B13.6, PAOX, HSD17B14, NOXA1, DUX4L50, RHOC, EVI5L, TMCC2, TMEM223,
XRCC1, EFNA3, ZNF768, HCFC1R1, KXD1, EID2, PPCDC, ZDHHC1, MTG1, ZNRF1, MVB12A, C19orf81, ZNF771, SAP25, ZNF575, CYB5D2, FUOM, PCSK4, SMIM29, ST3GAL3, ARL2, DNAAF19, TEPSIN, DHRS12, TULP2,
HAGH, SPATC1L, STK25, RILP, HSD17B1P1, CDK2AP2P2, PHF23, AC129492.1, ENKD1, GGA3, HSD17B1, RNPEPL1, TMEM25, CPTP, HSD17B8, SELENOO, STX10, CCDC188, CTD-2135J3.4, CLPP, F8A2, FADS3, GRIN3B, SEMA3F, CEL,
NAT14, DNASE1L2, TMEM259, GNPTG, SGSH, TACSTD2, CPSF1, NUBP2, TRAPPC5, CRIP2, MRPL55, GALE, PLEKHG4, ZGLP1, GRN, IZUMO4, PRRG2, MAPK12, TMEM121, CLDN15, SLC45A1, MICALL1, RP11-290H9.2, NTHL1, POLRMT,
SYNGR2, SDR39U1, URAHP, OTUB2, RP11-302M6.4, HOXB4, RFNG, KRT19, PLEKHG5, FBXL19, PLPPR3, DNAJC30, NUDT16L1, EPOR, ZNF341, ZSCAN2, TBC1D3D, ZNF653, MON1A, RP11-262H14.5, ZBTB17, RAB11FIP3, RP11-100G15.7, TPRN, WDR25

Transcription factor: ZNF576 (zinc finger protein 576)
